Organism: Caenorhabditis elegans
Source: Alliance of Genome Resources disease annotations
Evidence codes: IEA electronic annotation

Associated genes (1):
- rbc-2 (WD_REPEATS_REGION domain-containing protein): implicated via orthology, IEA based on WDR72 (Hsa), Wdr72 (Mmu)

Disease: amelogenesis imperfecta hypomaturation type 2A3
An amelogenesis imperfecta caused by homozygous mutation in the WDR72 gene.
Identifier: DOID:0110061
Synonyms: AI2A3; amelogenesis imperfecta hypomaturation type IIA3; amelogenesis imperfecta type IIA3; WDR72-RELATED DISORDER
Parent terms: is a autosomal recessive disease; is a Amelogenesis Imperfecta Hypomaturation Type
